# CTD-2574D22.2

Organism: Homo sapiens
Source: miEAA, NPInter mature

microRNAs (1):
hsa-miR-106a-3p
